Organism: Mus musculus
Source: ChIP-Atlas target genes
Method: ChIP-seq peaks within 1 kb of the transcription start site, averaged over public experiments; at most 1,000 genes are listed

Genes ranked by mean peak score (1000):
Pabpc4, Pld2, Wdsub1, Msantd2, Epb41l2, Chuk, Urgcp, Fdxacb1, Cfap68, C2cd5, Sec24a, Slc38a10, Nbeal1, Rnf139, Kctd6, Zfp672, Ing5, Ccna2, Gpr155, Hps6, Pkp2, Lonp2, Nr2c1, Ralgapa2, Dnpep,
Edf1, Sumo1, Kiz, Taf9, Rad17, Ak6, Ddb2, Mpv17l, Pcmt1, Lats1, Enpp4, Sdhc, Mpz, Rab2a, Mtmr14, Zdhhc12, Xpo5, Polh, Rock2, Ltbr, Tfdp2, 2300009A05Rik, Pdxdc1, Loxl3, Dok1,
Cdkl2, Dvl1, Nedd1, Invs, Erp44, Hdac4, Hilpda, Fbxo5, Zranb1, Ark2n, Slc5a6, Atraid, Gins2, Pan3, Sdhaf2, Cpsf7, Kif20b, Prdm10, Egln1, Tgif2, Zhx3, Marchf8, Rnf149, Fbxo11, Pgd,
Tbpl1, Pds5b, Bambi, Zfp963, Rap1gds1, Nrep, Tesk2, Ppp1r3e, Nfkbiz, Myl6b, Lrig1, Trmt2a, Ranbp1, Depdc7, Mageb3, Ctdspl2, Sde2, Copg2, Neurl4, 2810408A11Rik, Smurf2, Trip12, Fbxo36, Zfp623, Avl9,
Nans, Stag1, Slc25a28, Dnaaf9, Tsga10, Fmc1, Trappc5, Gpd1l, Cops8, Ppp2r2d, Mapk1ip1, Tbk1, Gatad1, Ubxn8, Zfand5, Nedd8, Gmpr2, Grn, Ice2, Lmnb1, Nacc1, Rragc, Endov, Wiz, Zfp598,
Cfap20, Cep120, Snx3, Aoc1l1, Rras2, Hk2, Mtch1, Ifnar1, Vps37c, Kmt2a, Sugp2, Armc6, Chrac1, Rmnd1, Dcph1, Syt14, Ugp2, Rnf115, Polr3c, Bloc1s4, Slc25a22, Naa30, Atxn2l, Nudt1, Mpc1,
Rpia, Hells, Glul, Zfta, Septin2, Hdlbp, Smchd1, Actl6a, Dlc1, Pwwp3a, Pierce2, Ccpg1, Hint3, Synrg, Braf, Tmem216, Tpt1, Mtmr6, Snap23, Il17rb, Chdh, H6pd, Tmem150a, Mtres1, Sod1,
Sft2d3, Adss, Zfp213, Ppp1r2, Fads3, Pank3, Specc1l, Gsr, Garre1, Htra2, Etnk2, Pgm2l1, Cdc42bpb, Ice1, Ifngr1, Ccdc126, Slc7a6, Tes, Mlycd, Rbm47, Zfp553, Cfap298, Glis2, Zfp148, Mapk8,
Wnk1, Trim37, Bcl7b, Rbfa, Ctnna1, Smim12, Diaph3, Setd2, Sfi1, Cdk20, Patj, Cisd1, Tmem8b, Fam221b, Ugdh, Rflnb, Yme1l1, Mastl, Shroom3, Jpt1, Adk, Lnpep, Il17d, Srr, Smg6,
Washc1, Odad4, Gpsm2, Plekhm1, Pnrc1, Eci2, Syt7, Rfwd3, Phax, Aldh7a1, Rap2a, Sgsm2, Adam10, Baz1b, Tsr1, Tbc1d10c, Ppp1ca, Alad, Klf3, Cyth1, Ccnf, Ube2o, Hspa9, Plxnb2, Epb41l5,
Rnf38, Eif4a3, Cnot8, Adgrg6, Rbm15, Dexi, Git2, Ddhd2, Cyld, Ergic2, Zkscan3, Rab33b, Nf1, Kbtbd7, Carhsp1, Rhbdf1, Mlxip, Gclm, Tab2, Ppp1r12b, Mrps23, Spata7, Rassf3, Arl4a, Slc29a2,
Mapkbp1, Atr, 1700065D16Rik, Usp10, Hrh1, Disp2, Crebl2, Xpc, Lsm3, Agtpbp1, Celsr3, Asrgl1, Calm3, Napepld, Tjp2, Tmem170b, Myo10, Pak2, Gpat3, Sgk3, Mfge8, Ppm1f, Cbll1, Bach1, Rnaset2b,
Rnaset2a, Rp9, Prpsap2, Ccdc107, Trak2, Wnt16, Tax1bp3, Emc6, Aasdh, Rabep1, Aspg, Wdr53, Fbxo45, Stat1, Ankrd50, Mtg1, Trp53bp2, Nfkb2, Chd8, Zfp397, Crocc, Dut, Cep78, B4galt1, Flcn,
Spred1, Rtca, Hpca, Mtr, Hinfp, Spata1, Gng5, Spin1, Bola3, Golm2, Mpped2, Ago3, Rraga, Zfp341, Smad4, Tdp2, Acot13, Gadd45a, Thnsl1, Enkur, St6galnac4, Hs6st1, S100a3, Rabgef1, Zfand4,
Serpini1, Pdcd10, Lmo7, Epb41l4b, Odc1, Park7, Prkab2, Cacfd1, Tspan9, Marchf7, Acer3, Kif1b, C2cd2, Siral2, Slc39a3, Trp53inp1, Tex30, Dhx35, Pparg, Zfp784, Agpat2, Zkscan1, Morc3, Carm1, Sdc4,
Dph5, Tmem198, Chpf, Ift56, Cers5, Pm20d2, Ptp4a2, Dnajb6, Ubxn1, Hoxa1, Tada1, Tsc22d1, Pspc1, Tnnt3, Pdzd2, Zbtb37, Usp47, Usp43, Herc3, Nipsnap3b, Ist1, Rnf14, Fbxo25, Fermt2, Igf2bp2,
Lgals8, Lsm14b, Mrps16, Klf10, Pard3, H13, Upf3a, Yipf4, Cnot11, Tex9, Exd1, Chp1, Gatad2a, Dhrs13, Pacs2, Trmt1, Nadk2, Atg16l1, Grk5, Ncoa2, Cyrib, Crls1, Qtman, Slc30a5, BC031181,
Fam222b, Ulk3, Cdk13, Dhx30, Slc40a1, Med13, Atosa, Mapkapk2, Dock9, Lamtor5, Faap100, Vkorc1, Igsf11, Stk24, Grb2, Ppig, Drosha, 6030458C11Rik, Slc12a2, Kansl2, Pkn1, Tpra1, Rxylt1, Phf8, Uaca,
Lig3, Nmt2, Paqr4, Samm50, Slc12a5, Zfp28, Eed, Capn15, Ube3a, Pdpr, Pafah1b2, Gpx1, Supt16, Arap2, Rexo1, Mphosph8, Zfp667, Parm1, Ube2r2, Skap2, Cks2, Cblc, Rasef, Ddx59, Tmem250,
Xylb, Phactr4, Zbtb26, Rabgap1, Kif23, Setd3, Ccnk, Maml1, Ythdf3, Ctsl, Mob1a, Edem1, S100a6, Bltp2, P3h1, AU022252, Rad21, Rnd2, Ptpn9, Pink1, Otud7b, Hnrnpab, Btaf1, Slc25a36, Setbp1,
Phf5a, Aco2, Specc1, Usp12, Zbtb11, Pigk, Map4k5, Atl1, Ccdc88a, Ankrd6, Sp1, Cdc14a, Rrm2, Arf1, Ptpdc1, Hoxb9, Rab40c, Hnrnpf, Tgm2, Slc12a4, Rapgef3, Zfp750, Rab5if, Efcab14, Pip4p2,
Fzd5, Paox, Clock, Cd164, Trib1, Rell1, Vapb, Trmt1l, Swt1, Fam3c, Rmi1, Hnrnpk, Zfp617, Osbpl2, Cdkn2aip, Zim1, Tecpr2, Cinp, Calm2, Fndc3b, Pitpnb, Jak3, Tubb6, Ptdss2, Rtraf,
Cherp, Inpp4a, Tmem129, Tacc3, Timm8b, Sdhd, Mcur1, Lgalsl, Birc2, Prdm15, Sumo3, BC004004, Pet117, Kat14, Rcan1, Mcl1, Mbtps1, Mxd4, Acp7, Lyset, Moap1, Smim13, Nudt2, Kif24, Entpd1,
Agpat5, Slitrk5, Baiap2, Sil1, Sorl1, Mier3, Tfcp2, Tada3, Arpc4, Cdc42ep1, Tctn3, Cops3, Dr1, Trim35, Pkmyt1, Tmem217, Tbc1d22b, Rasal1, Tmem38b, Spen, Smarcd2, Cmc1, Vhl, Wdr4, Cnot2,
Uchl5, Ro60, Aurkaip1, Phospho1, Hmgxb3, Tprkb, Nat8f1, Hunk, Ggact, Ankrd46, Tex2, Picalm, Irf2bp1, Ric8b, Dsn1, Dek, Angel2, Scai, Hey1, Zer1, Haus6, Gpn3, Fam216a, Tm2d3, Dusp8,
Ubtd2, Nbeal2, Ptpn6, Pim3, Oser1, Mis18bp1, Ing2, Ckap5, Cetn3, Stk31, R3hcc1l, Canx, Shoc2, Bbip1, Lrr1, Ulk2, Slc4a11, Otud1, BC048403, Zbtb10, A4galt, Rad18, Pam, Cyb5r2, Itpripl1,
Net1, Relch, Pign, Adnp2, Secisbp2l, Ppfibp1, Rest, Faf1, Tlcd3a, Slc16a10, Otud4, Cpne8, Ap2a2, Stk38, Rnpep, Cldn4, Gramd2a, Cbln3, Kbtbd13, Fabp5, Akap10, Adnp, Atp9a, Qtrt2, Ccdc191,
Sp2, Ctsb, Hdac2, Bmp1, 5730455P16Rik, Sharpin, Maf1, Mgat5, Anapc11, Alyref, Kazn, Thumpd3, Rfc1, Ppp1r8, Top6bl, Fbrs, Maff, Psap, Mmaa, Serpinb6a, Cobll1, Amt, Vgll4, Tecpr1, Sgms1,
Ptk2, Spns2, Sun1, Zmym1, Lap3, Fam20b, Myo5b, Hadhb, Hadha, Zfp568, Rsf1, Aamdc, Dock8, Cltc, Pafah2, Afmid, Crcp, E130308A19Rik, Pcgf5, Morf4l1, Gstz1, Tmem214, Pomt2, Pls1, Adamts9,
Ttc13, Arv1, Tfrc, Chn1, Garin5a, Emc10, Plpp2, Eif1b, Dtnbp1, Tbc1d14, Ralbp1, Ints6, Habp4, Fgd4, Oxsm, Ngly1, Pigl, Ncor1, Klhl38, Crppa, Zmym2, Sec62, Ss18, Gls, Zyx,
Smox, Pcnx4, Cbx3, Slk, Incenp, Znfx1, Mapre2, Dnmbp, Tmem97, Zdhhc20, Rev1, D16Ertd472e, Birc6, Cox7a1, Pnpla8, Dop1a, Sap30l, Dynlt1a, 6430571L13Rik, Vwa8, Sub1, Agps, Ppp3cb, Sigirr, Arhgap42,
Palld, Zfp62, Dnaja1, Rarg, Sprr2a2, Sprr2a1, Scamp1, Mcrs1, Grtp1, Rin1, Vdac3, Cmtr1, Sesn1, Zmym5, Itpa, Cast, Wwp1, Snd1, Ireb2, Aff4, Add1, Phtf1, Odf2l, Ep300, Dhx40,
Zc3h7a, Phf7, Fam20a, Bap1, Mogs, Znrf3, Tln1, Creb3, Cfl1, Prpf40b, Oat, Arhgef4, Papola, Magi1, Exosc8, Alg5, Cep57l1, Phactr1, Lrig2, Kcnj8, Helz, Msx1, Polg2, Letm1, Mospd2,
Fancb, Wrap53, Trp53, Trim25, Iqcb1, Eaf2, Rbms1, Arl4c, Rnf8, Parvb, Wrap73, Stam, Lsm6, Ctdsp1, Phip, Ndst1, Zxdc, Zfp524, Afg2a, Nudt6, Fiz1, Hdgf, Akap1, Krcc1, Asf1a,
Limk2, Hnrnpa2b1, Fbxl21, Micu1, Dnaja2, Tedc1, Snx29, Tmem183a, Fignl1, Psip1, Smpd3, Inf2, R3hdm4, Kiss1r, Eogt, Phf20l1, Fzd6, Tbrg4, Ppp1r3b, Mast3, Shb, Mmd, Dennd5a, Syne3, Tjp3,
Arpp19, Trio, Naa60, Pxk, Plp2, Panx1, Tektip1, Plin3, Ssh2, Tmem42, Thoc7, Nr1h3, Prkag2, Cpm, Lpcat1, Cds2, Taok1, Sgms2, Fbxw2, Slc25a32, Dcaf13, Ptpn14, Sema6c, Ddx5, Cep95,
Plec, Nudt16, Seh1l, 4931414P19Rik, Raph1, Hsf2, E2f2, Pcbp2, Tyro3, Adsl, Ttc14, Pak1ip1, Ppara, AW549877, Amacr, Zfp428, Rnf157, Itpka, Med21, Dnajb1, Zswim6, Rasal2, Ankrd10, Fbxo21, Itpr1,
Acbd3, Fhdc1, Cald1, Zfp507, Zfp493, Plbd2, Osgepl1, Tex19.1, Grpel2, Fgfrl1, Arhgap26, Asb8, Rbm48, Pex1, Prc1, Mthfd2l, Gtf3c2, Gpr180, Gpbp1, Atad2b, Noxo1, Gfer, Atad3a, Csrp2, Slc22a5,
Slc25a15, Sgf29, Slc39a11, Cog1, Trpm4, Tbc1d2, Dipk2a, Tom1, Hnrnpa3, Grin2d, Faim, Fdft1, Spmip4, Sirt3, Psmd13, Apbb1ip, Ero1a, Efs, Slc72a1, Dock5, Smim15, Ptprm, Zfyve9, Pja2, Klf16,
Fkbp9, Timcc, Ripk1, Cep350, Arpc1b, Plpbp, Atp13a3, Rex1bd, Tapbp, Serpine2, Telo2, Dpy19l1, Appbp2, Arih2, Pigv, Cep170, Fam53a, Trip10, Mydgf, Avpi1, Fem1c, Usp25, Zfp326, Zfp771, Efna1

Factor: Tfap2c (transcription factor AP-2, gamma)
